Organism: Homo sapiens
Source: ChEA3, GTEx co-expression library
Content: the 300 genes whose expression follows the factor's most closely across GTEx samples

Co-expressed genes (300):
PSORS1C3, PGCKA1, RASSF6, BAIAP2L1, FOXA3, AKR7A3, KRTCAP3, FOXA2, LLGL2, FAM3B, LINC02532, ARSD, MAP3K21, HNF1A-AS1, TMC4, LSR, RASSF7, PRR15L, UNC5CL, AKR7L, LINC00319, SLC25A5, EPB41L4B, SMIM22, MNX1-AS2,
MOGS, MECOM, CYP3A5, CUZD1, CATSPERB, PLPP6, RASEF, TMPRSS2, SMPDL3B, TMEM92, PHETA1, RAB17, SLC35D2, SLC50A1, PRSS8, SLC67A2, HNF1A, NR5A2, CGN, PRKAB1, GPRC5C, FAAH2, TIMCC, LINC00543, SPINK1,
CD2AP, SLC37A4, PTF1A, COASY, CREB3L1, TRAF4, TECPR1, DNM2, SLC39A5, MARVELD3, PDCD4, GGT1, C1orf210, TPRN, CIB1, SIDT2, KRT18, ERO1B, MIA2, ARHGEF38, XPNPEP1, MUC1, RNF186, PLEKHJ1, ERICH5,
MGAT4B, ERN1, ONECUT1, ELMO3, PALM3, SLC3A1, BHLHA15, ANXA4, TC2N, C11orf52, LPCAT3, SGSM3, STARD10, TMUB1, BCL2L15, LINC01342, LIPH, VILL, C9orf152, TMEM238, MNX1, COMTD1, TRIM50, LINC00365, SLC44A3-AS1,
CRACR2B, GPR39, LNX2, PARD6B, PLEKHH3, OSBPL7, ZNF69, SLC44A4, ARRDC1, FAM174B, PGAP6, MIR429, VSIG2, CMTM8, SLC44A3, AUP1, ARHGEF16, PTPRH, TOX3, GALNT3, SH3YL1, ZBTB42, PBLD, NUDT16L2P, IL32,
TMEM51, PPP2R2D, SMIM24, PRSS16, CASP6, GALE, LINC00261, ZDHHC12, TP53INP1, TRABD, RCL1, ZNF710, B3GNT3, CAPN13, FBXL8, NR2F6, ZNF700, ZFPM1, ARFIP2, EIF2AK3, UGT2A3, SRPRA, JTB, SLC43A1, AKR1A1,
CCDC186, PLA2G10, HPN, SERINC2, RBM47, SERP1, DAP, ELF3, ARSL, SULT1C5P, XBP1, MARVELD2, CDC42EP1, HOMER2, PKHD1, PRELID1, STX19, SLC41A2, FER1L4, SLC26A6, CYSTM1, LGR4, RRBP1, FMO5, CASP7,
ATP8B1, AP1M2, TOM1L1, MUC6, MGAT4A, HNF4A, TRPV6, SLC67A1, IL22RA1, TJP3, LYPLA2, CCDC198, IHH, CAPN8, NFE2L3, RAB11FIP1, GPR160, P4HB, HSD17B2, POLD4, REP15, RFX6, KRT8, SLC4A2, CRB3,
P2RX4, NLRP9, PLPP5, SLC39A14, SYNPR-AS1, CACFD1, DUS1L, CAPN9, SGK2, GMDS, ZNF552, BICDL2, CDH1, GLOD5, DNAJC1, NEDD4L, VPS35L, ANXA10, VWA2, ERN2, SLC17A4, CHP1, CYP2S1, HECTD3, TMC5,
PRSS3, REG1A, MIR200B, TMED6, B4GALNT3, SLC35A2, ACY3, PIM3, FURIN, AKR1C3, LINC00671, ODR4, DPEP1, CBLIF, OCLN, MISP3, ST14, GALNT7, KIRREL2, SACK1E, HNF4G, CFTR, VAV2, PXMP2, PGGHG,
CA9, PNLIPRP1, XYLT2, FKBP9P1, ENTPD8, GPX2, SYVN1, MST1R, LRRC31, F11R, TMEM238L, ELAPOR1, PDX1, GP2, CLDN18, SULT1C2, ZNF888, NANS, CLPTM1L, GALNT4, SEC61B, ATP4B, KSR1, SLC35G1, RNF128,
MPDU1, AMN, ATP4A, ZNF524, GSR, CTSE, SEC16B, MPST, EDEM3, YIPF3, PLXNA2, DSG2, SERPINA4, KLK1, KCNE2, SLC9A4, GPT2, SLC9A2, PAFAH2, PLIN5, VAMP8, DCDC2, NHSL3, CPA1, BET1L

Transcription factor: POU5F1 (POU class 5 homeobox 1)
